mmu-let-7c-5p
Mus musculus, RegNetwork

Targets (967):
1600012H06Rik, 4930480E11Rik, 5031439G07Rik, 5430421N21Rik, 9930012K11Rik, Aak1, Abcb9, Abcc1, Abcc10, Abcc5, Abcg1, Abi3, Abl2, Acer2, Acot11, Acta1, Actr2, Acvr1b, Acvr1c, Acvr2a, Adamts12, Adamts15, Adamts5, Adamts6, Adamts8,
Adh4, Adipor2, Adrb1, Adrb2, Adrb3, Aen, Agap1, Agbl5, Ago4, Ahctf1, AI464131, AI846148, Akap6, Aldh6a1, Alox12, Amelx, Amer3, Ammecr1l, Amot, Angptl2, Ankfy1, Ankrd49, Ankrd52, Ap1s1, Ap2s1,
Apba1, Apbb3, Apoa5, Aqp4, Ar, Araf, Arhgap12, Arhgap17, Arhgap20, Arhgap26, Arhgap28, Arhgef15, Arid1b, Arid3a, Arid3b, Arid3c, Arl4d, Arl5a, Armc8, Arpp19, Arrdc4, Asap1, Atg16l1, Atg4b, Atosb,
Atp2a2, Atp2b3, Atp2b4, Atp8b4, Atxn1l, Atxn7l3b, AU019823, AW549877, B3galt1, B3gat1, B3gat3, B3gnt1, B3gnt7, Bach1, Bahd1, Banf2, Bcap29, Bckdk, Bcl2l1, Bcl7a, Bcl7c, Begain, Best2, Bin3, Birc6,
Bloc1s6, Bptf, Braf, Brd3, Brwd1, Bsn, Btbd3, Btbd9, Btg2, Bzw1, Bzw2, Ca2, Cacfd1, Cacna1d, Cacna1e, Cacnb4, Cadm2, Cald1, Calm1, Calu, Cap1, Cask, Caskin1, Casp3, Cbx2,
Cbx5, Ccdc25, Ccdc30, Ccdc60, Ccnd1, Ccnd2, Ccnj, Ccny, Ccnyl1, Ccr7, Cd164, Cd200r1, Cd276, Cd96, Cdc25a, Cdc27, Cdc34, Cdv3, Cecr2, Celf2, Cemip2, Cep120, Cep135, Cep152, Cep164,
Cercam, Cgnl1, Chd4, Chd9, Chp1, Chrd, Chst3, Clasp2, Cldn12, Clp1, Clpb, Cnnm4, Cnot2, Cntrl, Cobll1, Coil, Col14a1, Col15a1, Col1a2, Col24a1, Col27a1, Col4a1, Col4a2, Col4a5, Col5a2,
Cox7b, Cpa4, Cpd, Cpeb2, Cpeb3, Cpm, Cpsf4, Crb2, Crb3, Crct1, Crem, Crk, Crtac1, Crtam, Crtap, Cry2, Csnk1d, Csnk2a1, Csrnp2, Ctdspl2, Ctns, Cyb561d1, Cyp46a1, D16Ertd472e, D630008O14Rik,
D7Ertd443e, Dab1, Dagla, Dapk1, Dcaf15, Dcun1d2, Dcun1d3, Dcx, Ddi2, Ddn, Ddx19a, Ddx19b, Dema1, Dgka, Dhx57, Diaph2, Dkk3, Dlc1, Dlgap1, Dlgap4, Dlst, Dmd, Dmp1, Dmrtc2, Dnaja2,
Dnajb12, Dnajb9, Dnajc1, Dnase1l2, Doc2a, Dock3, Dot1l, Dpf2, Dpp3, Drc5, Dst, Dtx2, Dtx4, Dusp1, Dusp16, Dusp22, Dusp4, Dusp6, Dusp7, Dusp9, Dyrk1a, Dzip1, E2f2, E2f5, E2f6,
Eda, Edem3, Edn1, Eea1, Efhd2, Egln2, Eif3j1, Eif4g2, Eif5b, Eif6, Elmo1, Elovl4, Elp1, Eml6, Entpd7, Entrep2, Eogt, Epb41l1, Epha4, Epha7, Eps8, Ercc6, Ergic1, Ero1a, Espl1,
Esr2, Esrrb, Esyt1, Etnk1, Etnk2, Ezh2, F13a1, Fabp3, Fam135a, Fam184b, Fam43a, Farp1, Fas, Fasl, Fate1, Faxc, Fbxl12, Fbxl14, Fbxo30, Fbxo32, Fcgbpl1, Fcrl2, Fcsk, Fgd6, Fgf4,
Fhip2b, Fign, Fkbp15, Fndc3a, Fndc3b, Fnip1, Fnip2, Foxp2, Fras1, Frem2, Frmd4b, Frmd5, Frmpd4, Frs2, Gabpa, Gabra6, Gale, Galnt1, Galnt2, Gas7, Gatm, Gbf1, Gcnt4, Gdap2, Gdf6,
Gdpd1, Get3, Gga3, Ghr, Gipc1, Gk, Gm773, Gm904, Gnal, Gng5, Gnptab, Gns, Golga7, Golt1b, Gpat4, Gpatch2, Gpatch3, Gpcpd1, Gpr137, Gpr156, Gpr157, Gpr45, Gprc5c, Gpx7, Gramd1c,
Greb1, Greb1l, Grid2ip, Grik2, Grin2b, Grpel2, Grxcr2, Gtf2i, Gxylt1, Habp4, Hand1, Hap1, Has2, Hdgfl3, Hdlbp, Hectd2, Hic1, Hic2, Hif1an, Hif3a, Hk2, Hlf, Hmcn1, Hmga1, Hmga1b,
Hmga2, Hook1, Hoxa1, Hoxc9, Hoxd1, Hoxd13, Hsd3b2, Hspb2, Htr4, Iars1, Igdcc3, Igdcc4, Igf1, Igf1r, Igf2bp1, Igf2bp2, Igf2bp3, Iglon5, Igsf1, Igsf9, Ikbke, Ikzf2, Il10, Il12a, Il13,
Il1a, Il36rn, Il6, Ildr1, Impg2, Inhbc, Ino80d, Inpp5a, Insr, Ints2, Ints6l, Iqcb1, Iqgap2, Itgb3, Itsn1, Izumo1r, Josd2, Katnbl1, Kcnc1, Kcnc2, Kcnc3, Kcnc4, Kcnk18, Kctd17, Kctd21,
Kdm3a, Kdm6b, Khsrp, Kif21b, Kif2a, Klc4, Klf14, Klf8, Klhdc8b, Klhl13, Klhl23, Klhl24, Klhl31, Klhl6, Klhl9, Klk10, Klkb1, Kmt2e, Kremen1, Lalba, Lbh, Lbr, Lcor, Lcorl, Leprotl1,
Letmd1, Lgals1, Lgr4, Lhx9, Limd1, Limd2, Limk2, Lin28a, Lin28b, Lingo1, Liph, Lipt2, Lmbr1l, Lmx1a, Lonrf3, Loricrin, Loxl3, Lpgat1, Lratd2, Lrfn4, Lrig1, Lrig2, Lrig3, Lrp5, Lrrc20,
Lrrc58, Lrrfip1, Lrrn3, Lsm11, Ltn1, Luc7l3, Lyzl4, Mad2l2, Mamstr, Map3k1, Map3k3, Map3k9, Map4k3, Map4k4, Mapk6, Mapk9, Marveld2, Masp1, Matcap1, Mbtd1, Mbtps2, Mdfi, Mecp2, Med8, Medag,
Meis3, Mex3a, Mga, Mgat4a, Mgll, Mia2, Mid1, Mief1, Mindy2, Mll2, Mllt10, Mmp11, Mnt, Mob4, Ms4a13, Msi2, Msr1, Mtpn, Mxd1, Myc, Mycbp, Mycl, Mycn, Myo1f, Myrip,
Naa30, Nap1l1, Napepld, Nat8l, Nceh1, Ncoa3, Ndst2, Ndst3, Nedd4l, Nefm, Nek3, Nemp1, Neo1, Nfia, Nfxl1, Ngf, Nid2, Nipal4, Nkap, Nkd1, Nkiras2, Nlk, Nme4, Nme6, Nod2,
Nol4l, Nova1, Npepl1, Nphp3, Nr6a1, Nrarp, Nras, Nrbp1, Nrg1, Nrk, Nrl, Nrp2, Nrtn, Nrxn2, Nsd1, Nsmce2, Ntn1, Numbl, Nxt2, Odz2, Olr1, Onecut2, Onecut3, Oprm1, Osmr,
Otof, P2rx1, P4ha2, Pak1, Pald1, Palm3, Panx2, Papolg, Pappa, Pard6b, Pax3, Pbx1, Pbx2, Pbx3, Pcdh19, Pcdh20, Pcnx3, Pcyt1b, Pde1c, Pdgfb, Pdpk1, Penk, Pgm2l1, Pgrmc1, Phf8,
Piga, Pik3ip1, Pitpnm3, Pla2g15, Pla2g3, Plagl2, Pld3, Pld5, Plekha4, Plekhg6, Plekhh1, Plekho1, Plpp6, Plxna4, Plxnc1, Plxnd1, Pnkd, Poglut1, Pogz, Poli, Polr3d, Pom121, Ppargc1a, Ppargc1b, Ppl,
Ppm1f, Ppme1, Ppp1r16b, Ppp1r3f, Ppp2r2a, Ppt2, Pptc7, Prdm1, Prdm2, Prim1, Prkab2, Prkar2b, Prlr, Prmt2ip, Prpf38b, Prpf8, Prps1, Prr14l, Prrg3, Prrx1, Prss22, Prtg, Psd3, Psg17, Pskh1,
Psors1c2, Pth, Ptprd, Ptpru, Purg, Pxdn, Pygo2, Qars1, Rab11fip1, Rab11fip4, Rab15, Rab40c, Rab6b, Rab8b, Ralb, Rasgrp1, Rasl10b, Rb1, Rbfox1, Rbfox2, Rbm38, Rbpj, Rcc2, Rcn1, Rdh10,
Rdx, Reep1, Retreg3, Rfx6, Rgs16, Rgs8, Rgs9bp, Rictor, Riok3, Rnf170, Rnf20, Rnf38, Rnf44, Rnf5, Rnf7, Ro60, Robo2, Rorc, Rp1, Rpsa, Rpusd3, Rragd, Rrm2, Rrp12, Rspo2,
Rtca, Rtl3, Rufy3, Runx1t1, Sack1g, Sall3, Sall4, Samtor, Sbk1, Sbno1, Scd2, Scn11a, Scn5a, Scn8a, Scyl3, Sdk1, Sec14l1, Sec16b, Sec24c, Sema3f, Sema4c, Sema4f, Sema4g, Senp2, Sf3a3,
Sfmbt1, Sgms1, Sh2b3, Sigmar1, Siral2, Sirpa, Skida1, Skil, Slamf6, Slc10a6, Slc10a7, Slc12a6, Slc12a9, Slc14a2, Slc16a14, Slc16a9, Slc20a1, Slc22a23, Slc25a18, Slc25a24, Slc25a27, Slc2a12, Slc30a1, Slc30a4, Slc31a1,
Slc31a2, Slc33a1, Slc35c1, Slc35d2, Slc38a9, Slc4a4, Slc4a7, Slc4a8, Slc5a6, Slc5a9, Slc60a1, Slc66a1, Slc6a1, Slc6a15, Slc6a5, Slc7a14, Slc8a2, Slc8b1, Slc9a9, Slco5a1, Slf2, Slitrk5, Smarcad1, Smarcc1, Smim3,
Smyd4, Snai3, Snap23, Snx16, Snx30, Soat2, Socs1, Sort1, Sowaha, Sox13, Sp8, Spata2, Speg, Spred3, Spryd4, Sptbn4, Srebf2, Srek1, Srgap3, St6gal1, St8sia1, Stab2, Stard3nl, Stat2, Stat3,
Stimate, Stk40, Stox2, Strada, Strbp, Stx17, Stx3, Stxbp5, Styk1, Sub1, Surf4, Swt1, Syncrip, Syt1, Syt11, Syt7, Tab2, Taf5, Taf9b, Taok1, Tarbp2, Tbkbp1, Tbx5, Tcf21, Tcn2,
Tcta, Tead3, Tead4, Tecpr2, Tet2, Tet3, Tgds, Tgfbr1, Tgfbr3, Thbs1, Thoc1, Thoc2, Thrsp, Tia1, Timm17b, Tlnrd1, Tmc7, Tmed5, Tmem107, Tmem121b, Tmem167, Tmem198b, Tmem231, Tmem41a, Tmem65,
Tmod2, Tmpo, Tmprss11f, Tmprss2, Tmx4, Tnfaip3, Tnfaip8l3, Tnfrsf1b, Tnik, Tob2, Tor1aip2, Tpbg, Tpp1, Trabd, Trappc1, Trhde, Trib1, Trib2, Trim33, Trim41, Trim67, Trim71, Trip13, Trmt11, Trpc7,
Trpm6, Tsc1, Tsc22d2, Tspan13, Tspan18, Tspan2, Tspan5, Ttc14, Ttll4, Ttr, Tusc2, Tut4, Txlna, Txlng, Txn2, Ubn2, Ugcg, Uggt1, Uhrf2, Ulk2, Unc5a, Usp12, Usp21, Usp24, Usp32,
Usp38, Usp47, Usp49, Usp5, Uspl1, Utrn, Vamp1, Vash2, Vav3, Vcf1, Vps26b, Vsnl1, Vstm5, Vta1, Wasl, Wdr37, Wnt1, Wnt9a, Wnt9b, Xirp1, Xk, Xkr8, Xpo7, Xpot, Xylb,
Yod1, Ypel2, Ythdf3, Ywhaz, Zbtb10, Zbtb16, Zbtb26, Zbtb39, Zbtb5, Zc3h3, Zc3hav1l, Zcchc3, Zdhhc23, Zfp185, Zfp248, Zfp275, Zfp280b, Zfp282, Zfp322a, Zfp341, Zfp354a, Zfp354b, Zfp362, Zfp385b, Zfp462,
Zfp473, Zfp512b, Zfp516, Zfp553, Zfp583, Zfp644, Zfp689, Zfp697, Zfp710, Zfp740, Zfyve16, Zfyve26, Zmat4, Zscan12, Zswim4, Zswim5, Zzz3
